Human gammaherpesvirus 4 large tegument protein (gene: BPLF1)
Homo sapiens, Enrichr library Virus-Host PPI P-HIPSTer 2020

Set type: human proteins that interact, or are predicted to interact, with a virus or viral protein
Resource: http://phipster.org/

Genes (43):
ANKUB1 ATM BAG3 BRCA1 CBX5 CDK2 CTNNB1 ESR1 EZR GRB2 ISG15 MSN NEDD8 NUB1 RPS27A SFN SP1 SQSTM1 SRC STAT3 SUMO1 SUMO2 TERF1 TERF2 TP53
TRIB3 UBC UBD UBL4B UBQLN3 UBQLN4 UBTD1 UBTD2 UHRF1 VARS1 VHL YWHAB YWHAE YWHAG YWHAH YWHAQ YWHAZ YY1
